PMC1838573__F1
Homo sapiens, Harmonizome dataset PFOCR Pathway Figure Associations 2023

Mitochondrial pathway through Bcl-2 family members (Pathway Figure Optical Character Recognition, )

Study: PMC1838573
Link: https://pfocr.wikipathways.org/figures/PMC1838573__F1.html
Set type: pathway

Genes (9):
- FADD (Fas associated via death domain)
- TRAF1 (TNF receptor associated factor 1)
- TRAF2 (TNF receptor associated factor 2)
- TNF (tumor necrosis factor)
- BAD (BCL2 associated agonist of cell death)
- FAS (Fas cell surface death receptor)
- TRADD (TNFRSF1A associated via death domain)
- BAX (BCL2 associated X, apoptosis regulator)
- BID (BH3 interacting domain death agonist)
